# Negative Regulation of Protein Localization (GO:1903828)

Organism: Homo sapiens
Source: Enrichr library GO Biological Process 2026
Set type: genes annotated to a Gene Ontology biological process
Resource: http://www.geneontology.org/

Genes (61):
- OTUD7B (OTU deubiquitinase 7B)
- APP (amyloid beta precursor protein)
- ANKRD13A (ankyrin repeat domain 13A)
- CDK2 (cyclin dependent kinase 2)
- CAV3 (caveolin 3)
- ABHD17B (abhydrolase domain containing 17B, depalmitoylase)
- MTOR (mechanistic target of rapamycin kinase)
- BAG4 (BAG cochaperone 4)
- AKT1 (AKT serine/threonine kinase 1)
- GPM6B (glycoprotein M6B)
- SIRT6 (sirtuin 6)
- TTBK2 (tau tubulin kinase 2)
- ACTN2 (actinin alpha 2)
- PRKACA (protein kinase cAMP-activated catalytic subunit alpha)
- MAPT (microtubule associated protein tau)
- TRIM40 (tripartite motif containing 40)
- AURKB (aurora kinase B)
- SIAH3 (siah E3 ubiquitin protein ligase family member 3)
- TAX1BP3 (Tax1 binding protein 3)
- C11orf65 (chromosome 11 open reading frame 65)
- LILRB4 (leukocyte immunoglobulin like receptor B4)
- GDI2 (GDP dissociation inhibitor 2)
- CDK9 (cyclin dependent kinase 9)
- NEDD4L (NEDD4 like E3 ubiquitin protein ligase)
- UBXN2B (UBX domain protein 2B)
- LMAN1 (lectin, mannose binding 1)
- MAP1A (microtubule associated protein 1A)
- COMMD1 (copper metabolism domain containing 1)
- MARK3 (microtubule affinity regulating kinase 3)
- NACA (nascent polypeptide associated complex subunit alpha)
- SNX33 (sorting nexin 33)
- PIAS4 (protein inhibitor of activated STAT 4)
- LZTFL1 (leucine zipper transcription factor like 1)
- MACROH2A1 (macroH2A.1 histone)
- ROCK2 (Rho associated coiled-coil containing protein kinase 2)
- LRRK2 (leucine rich repeat kinase 2)
- CLDN18 (claudin 18)
- SNX12 (sorting nexin 12)
- JAK2 (Janus kinase 2)
- GOPC (golgi associated PDZ and coiled-coil motif containing)
- CTNNA1 (catenin alpha 1)
- ABHD17A (abhydrolase domain containing 17A, depalmitoylase)
- SPI1 (Spi-1 proto-oncogene)
- RNF4 (ring finger protein 4)
- LATS2 (large tumor suppressor kinase 2)
- ABHD17C (abhydrolase domain containing 17C, depalmitoylase)
- BTF3 (basic transcription factor 3)
- LEPROT (leptin receptor overlapping transcript)
- LATS1 (large tumor suppressor kinase 1)
- PPM1F (protein phosphatase, Mg2+/Mn2+ dependent 1F)
- MFHAS1 (multifunctional ROCO family signaling regulator 1)
- GSK3B (glycogen synthase kinase 3 beta)
- YWHAZ (tyrosine 3-monooxygenase/tryptophan 5-monooxygenase activation protein zeta)
- RIPOR2 (RHO family interacting cell polarization regulator 2)
- DNAJA1 (DnaJ heat shock protein family (Hsp40) member A1)
- ILRUN (inflammation and lipid regulator with UBA-like and NBR1-like domains)
- SIN3A (SIN3 transcription regulator family member A)
- VCP (valosin containing protein)
- SNX3 (sorting nexin 3)
- NSFL1C (NSFL1 cofactor)
- PICALM (phosphatidylinositol binding clathrin assembly protein)
